DISEASES Text-mining Gene-Disease Association Evidence Scores
Organism: Homo sapiens
Source: Harmonizome
gene-disease co-occurrence scores from text-mining biomedical abstracts

## esophageal tuberculosis
A gastrointestinal tuberculosis that involves formation of tuberculous ulcers located_in esophagus. The infection has_symptom dysphagia, has_symptom cough, has_symptom chest pain, has_symptom fever and has_symptom weight loss. (Human Disease Ontology, DOID_7332)
Genes: TNFRSF1B

## brain oligodendroglioma
A brain glioma that has_material_basis_in oligodendrocytes. (Human Disease Ontology, DOID_3187)
Genes: CFH

## chronic endophthalmitis
Genes: CCNE1

## epithelioid neurofibroma
Genes: DSP, CD34

## nutmeg liver
Genes: CP, HP, HPR, BCL2L1, BAX, CASP3

## ureter leiomyoma
Genes: GART, MEN1

## vulvar dystrophy
Genes: MBP, CD34, PGR, CDKN2A

## villonodular synovitis
Genes: PTER, G6PD, ENO2, MMP9

## thyroid sarcoma
A thyroid cancer that is located_in the supporting cells of the thyroid. (Human Disease Ontology, DOID_4515)
Genes: HBA1, HBA2, F8, CALCA

## syphilitic meningitis
Genes: CD4

## mucinous adenofibroma
Genes: SEM1, CDX2, KRT20, KRT7, SYP, ESR1

## endocrine exophthalmos
Genes: TRH, TG, POMC

## paralytic lagophthalmos
Genes: MBD5

## gallbladder melanoma
Genes: PMEL, MITF, MLANA, ZNF135

## achilles bursitis
Genes: SZRD1

## otospondylomegaepiphyseal dysplasia
An osteochondrodysplasia that results from mutations in the COL11A2 gene which results_in enlargement of the located_in epiphysis in located_in hand and located_in foot, distinct facial features, platyspondyly and hearing loss. (Human Disease Ontology, DOID_0080026)
Genes: COL11A2, COL11A2P1, COL11A1, COL2A1

## eccrine acrospiroma
Genes: CLEC2A, PCNA

## gastric liposarcoma
Genes: CD34

## epididymis adenocarcinoma
An epididymis cancer that derives_from epithelial cells of glandular origin. (Human Disease Ontology, DOID_10368)
Genes: PTGER4, CD86

## tibial neuropathy
Genes: SKAP2, TNC, TTR, NOTCH1, POMC

## epididymis cancer
Genes: PTGER4, CD86

## accommodative esotropia
Genes: NR2E3, GREM2, WDFY2, BSG, PTCH1

## indolent myeloma
Genes: ANXA5

## senile ectropion
Genes: LAX1, DOCK8, MMP7, MMP2, MMP9

## breast leiomyosarcoma
Genes: CALD1, CD34, ESR1

## vulvar leiomyoma
Genes: PLAG1, CALD1

## intracranial vasospasm
Genes: MYLK

## associative agnosia
An agnosia that is a loss of the ability to recognize visual scenes or classes of objects but retain the abilty to describe them. (Human Disease Ontology, DOID_0060136)
Genes: FLAD1, BBS2

## iris cancer
Genes: PIDD1, TYR, NF1, CCND1

## anal spasm
Genes: APOLD1, CAMP

